Organism: Mus musculus
Source: miEAA, GO Annotations indirect mature

microRNAs (26):
- mmu-miR-297c-5p
- mmu-miR-93-5p
- mmu-miR-196b-5p
- mmu-miR-297b-5p
- mmu-miR-466i-3p
- mmu-miR-196a-5p
- mmu-miR-1839-5p
- mmu-miR-329-3p
- mmu-miR-331-5p
- mmu-miR-217-5p
- mmu-miR-344d-3p
- mmu-miR-467f
- mmu-miR-410-3p
- mmu-miR-1187
- mmu-miR-344e-3p
- mmu-miR-362-3p
- mmu-miR-466a-5p
- mmu-miR-466m-3p
- mmu-miR-466p-5p
- mmu-let-7b-5p
- mmu-miR-17-5p
- mmu-miR-466o-3p
- mmu-miR-466e-5p
- mmu-miR-466f-3p
- mmu-miR-297a-5p
- mmu-miR-669f-3p

microRNA set: PERK-mediated unfolded protein response (GO:0036499)
